Kidney Collecting Duct Cell Kidney CL:1001225
Mus musculus, Enrichr library Tabula Muris

Set type: marker genes of a cell type
Resource: https://tabula-muris.ds.czbiohub.org/

Genes (91):
- Trpm6 (transient receptor potential cation channel, subfamily M, member 6)
- Ldhb (lactate dehydrogenase B)
- Lhx1 (LIM homeobox protein 1)
- Clcnkb (chloride channel, voltage-sensitive Kb)
- Sfrp1 (secreted frizzled-related protein 1)
- Cox7b (cytochrome c oxidase subunit 7B)
- Cldn8 (claudin 8)
- Oxgr1 (oxoglutarate (alpha-ketoglutarate) receptor 1)
- Trpv5 (transient receptor potential cation channel, subfamily V, member 5)
- Kcnj1 (potassium inwardly-rectifying channel, subfamily J, member 1)
- Scnn1a (sodium channel, nonvoltage-gated 1 alpha)
- Klk1 (kallikrein 1)
- Tfap2b (transcription factor AP-2 beta)
- Scnn1g (sodium channel, nonvoltage-gated 1 gamma)
- Tesc (tescalcin)
- Paqr5 (progestin and adipoQ receptor family member V)
- Kalrn (kalirin, RhoGEF kinase)
- Pcolce (procollagen C-endopeptidase enhancer protein)
- Cldn7 (claudin 7)
- Slc8a1 (solute carrier family 8 (sodium/calcium exchanger), member 1)
- Emx1 (empty spiracles homeobox 1)
- Slit2 (slit guidance ligand 2)
- Uroc1 (urocanase domain containing 1)
- Slc16a7 (solute carrier family 16 (monocarboxylic acid transporters), member 7)
- Aif1l (allograft inflammatory factor 1-like)
- Ltc4s (leukotriene C4 synthase)
- Slc25a35 (solute carrier family 25, member 35)
- Cdh1 (cadherin 1)
- Capn5 (calpain 5)
- Calb1 (calbindin 1)
- Scn4b (sodium channel, type IV, beta)
- Slc12a3 (solute carrier family 12, member 3)
- Pgam2 (phosphoglycerate mutase 2)
- S100a1 (S100 calcium binding protein A1)
- Abca13 (ATP-binding cassette, sub-family A member 13)
- Hhatl (hedgehog acyltransferase-like)
- Cwh43 (cell wall biogenesis 43 C-terminal homolog)
- Tfrc (transferrin receptor)
- Gclc (glutamate-cysteine ligase, catalytic subunit)
- Gal3st1 (galactose-3-O-sulfotransferase 1)
- Hoxd9 (homeobox D9)
- Pappa (pregnancy-associated plasma protein A)
- S100g (S100 calcium binding protein G)
- Atp1b1 (ATPase, Na+/K+ transporting, beta 1 polypeptide)
- Clu (clusterin)
- Tox3 (TOX high mobility group box family member 3)
- Rnf208 (ring finger protein 208)
- Efhd1 (EF hand domain containing 1)
- Ppp1r1a (protein phosphatase 1, regulatory inhibitor subunit 1A)
- Ildr1 (immunoglobulin-like domain containing receptor 1)
- Mreg (melanoregulin)
- Slc16a5 (solute carrier family 16 (monocarboxylic acid transporters), member 5)
- Krt7 (keratin 7)
- Rhcg (Rh family C glycoprotein)
- Kcnj10 (potassium inwardly-rectifying channel, subfamily J, member 10)
- Ptgfr (prostaglandin F receptor)
- Stk39 (serine/threonine kinase 39)
- Ndufa1 (NADH:ubiquinone oxidoreductase subunit A1)
- Plcd4 (phospholipase C, delta 4)
- Cyb5rl (cytochrome b5 reductase-like)
- Aebp1 (AE binding protein 1)
- Hsd11b2 (hydroxysteroid 11-beta dehydrogenase 2)
- Tmem213 (transmembrane protein 213)
- Atp6v1b1 (ATPase, H+ transporting, lysosomal V1 subunit B1)
- Hoxd8 (homeobox D8)
- Umod (uromodulin)
- Pvalb (parvalbumin)
- Sdc4 (syndecan 4)
- Oxct1 (3-oxoacid CoA transferase 1)
- Atp4a (ATPase, H+/K+ exchanging, gastric, alpha polypeptide)
- Epn3 (epsin 3)
- Rapsn (receptor-associated protein of the synapse)
- Cox6c (cytochrome c oxidase subunit 6C)
- Sgms2 (sphingomyelin synthase 2)
- Ndufa11 (NADH:ubiquinone oxidoreductase subunit A11)
- Nudt4 (nudix hydrolase 4)
- Scnn1b (sodium channel, nonvoltage-gated 1 beta)
- Krt18 (keratin 18)
- Ermp1 (endoplasmic reticulum metallopeptidase 1)
- Wfdc2 (WAP four-disulfide core domain 2)
- Egf (epidermal growth factor)
- Wnk4 (WNK lysine deficient protein kinase 4)
- Kl (klotho)
- Me3 (malic enzyme 3, NADP(+)-dependent, mitochondrial)
- Defb1 (defensin beta 1)
- Mal (myelin and lymphocyte protein, T cell differentiation protein)
- Sall3 (spalt like transcription factor 3)
- Bcat2 (branched chain aminotransferase 2, mitochondrial)
- Wnk1 (WNK lysine deficient protein kinase 1)
- Tspan1 (tetraspanin 1)
- Atp1a1 (ATPase, Na+/K+ transporting, alpha 1 polypeptide)
